Relations of Homo sapiens KCNJ16 in MSigDB transcription factor motif sets, through Pathway Commons

KCNJ16 has its expression controlled by FOXO1; FOXO4; MAF; MECOM; REPIN1; RFX1; STAT1; STAT2; STAT5A; STAT6; TEF.